# microcephaly, epilepsy, and diabetes syndrome 1

Organism: Saccharomyces cerevisiae S288C
Source: Alliance of Genome Resources disease annotations
Evidence codes: IEA electronic annotation

A microcephaly, epilepsy, and diabetes syndrome that has material basis in homozygous or compound heterozygous mutation in the IER3IP1 gene on chromosome 18q21.

Associated genes (1):
- YOS1 (Yos1p): implicated via orthology, IEA based on IER3IP1 (Hsa)

Identifier: DOID:0070830
Synonyms: IER3IP1-RELATED CONDITION; MEDS1
Parent terms: is a microcephaly, epilepsy, and diabetes syndrome
